Organism: Homo sapiens
Source: ChEA3 tissue library, colon
Content: genes co-expressed with the factor in samples of this tissue

Co-expressed genes (300):
MCRIP2P1 RP11-215G15.4 RP3-453I5.2 RBMX2P5 RCC2P8 STH RP11-125H8.1 ZNF474 PPME1 RP11-364B14.3 KRT17P4 RPS2P35 HMGN1P10 RP11-385D13.1 AHCYP7 DEFB132 RP11-720N19.1 ARL5AP3 RP11-428G5.1 RP11-989E6.13 CHCHD2P2 PTP4A2P1 KCNH4 ART2BP ZP4
KRTAP19-1 RP11-944L7.6 BCL2L12P1 MRPL51P2 MTCYBP31 WARS2P1 SPRR4 GPATCH11P1 HSFY4P RP11-14I2.2 RP11-155G15.3 PSAT1P2 AC115283.1 AC016907.2 ZNF519P1 AP000435.3 RP11-697E23.1 ZNF736P11Y OR2H4P DDX43P2 MTND4P28 OR10H3 GOLGA6L6 RP11-111F5.1 AC060834.2
HMGB3P3 OR7G1 NPM1P52 RP1-288M22.1 OR52H1 RP11-1217F2.22 VN1R32P PRAMEF29P OR5BH1P HTR1E RP11-204E4.4 RP5-879K22.1 PANX3 RP11-576N17.4 CTBP2P2 OR56A5 LYPLA2P2 BPIFB5P CTC-360J11.7 C10orf62 FOXL2 RPL17P46 RP11-642E20.3 HAUS8P1 OR5E1P
OR10A6 MTND4P5 AP000350.7 OR5BR1P RAET1M OR4A40P CTD-2210A23.1 RP11-794P6.2 RP4-562J12.1 XXBAC-BPG34I8.3 MRGPRD OR6K4P MTCO2P21 PPEF1 FAM197Y2 OR8D1 RNF19BPY RP11-453D21.1 AC006499.6 LIMK1 RBMY2OP REXO1L4P RP1-91N13.1 OFD1P9Y AC010141.8
MEIOSIN RP11-268I9.1 RP11-2L13.1 RP11-812D23.1 MTND1P7 MTND4P21 RP11-454K7.2 RBM22P13 NAT14 OR5AC4P RP11-292K15.2 RP5-1136G13.1 OR52Q1P UBDP1 RFPL4AP1 DEFB107B RP11-257I8.1 RP4-604G5.3 XXBAC-BPGBPG24O18.1 EIF4A1P1 MLECP1 RAD23BP3 MRPS35P3 MGAT2P2 RP11-474C8.3
RP4-614C10.1 C11orf16 RP11-466J24.1 RP11-286B5.1 RP5-1119A7.11 RP3-468B3.4 RP11-340M11.1 RPS27P1 ERVV-1 PRAMEF11 MTND1P27 RP11-501M7.1 PFN4 RP11-766F14.2 RTL4 OR7A10 ZSWIM2 RP11-525E9.1 SYNGR1 CTC-499B15.1 AC093698.4 TBX22 PATE1 CALHM3 PRAMEF6
RP11-368N21.1 HNRNPA1P71 SSR1P2 RP11-355B11.1 EIF4A1P8 KLHL29 API5P1 PRAMEF32P CYB5AP4 RPL17P45 RP11-416K24.1 LGI3 CTB-31N19.4 ITGB5 UBE2D3P4 OFD1P3Y CH17-223I5.10 FAM47A DBN1 AP000403.3 CTD-2228K2.2 RP3-382I10.2 DUXAP5 FBXO17 MTCO2P17
KRTAP19-7 MTND5P34 RPL7P27 OR7E87P KB-1582A10.2 LL22NC03-88E1.17 GAPDHP16 RPL21P126 RP11-325K19.2 RP11-560O20.1 ODF1 RP11-710E1.1 RP11-153F5.2 BNIP3P29 AC108463.2 PGBD4P2 ENTREP3 CRYGA OR2G3 HMGB3P27 RP11-72B4.2 OR7E35P CGB2 OR5AK3P SLC5A4P1
PPP3R2 APEX2 SCRN1 NAT16 AL672296.1 RUMY1 GDF1 MYH8 RP11-460B17.1 OFD1P7Y PDCL2 TRIML1 HMGB3P23 TUBB3P1 TRIM64EP TMEM221 LCN1P2 CDK15 PRPS1 OR4D1 Z84721.4 IFIT6P ANKRD2 CTD-2045M21.1 CLEC4C
HMGB3P31 DHX33 CENPIP1 PLPPR5 MTCYBP20 SLC16A6 U66059.29 DEFA7P CYCSP8 RP11-366M4.19 RP11-113K21.1 RPL5P16 TAF6 PHB1P21 ATF1P1 SLC9B1P3 MTND5P27 FCF1P10 C18orf63 RRAGD TDRD15 OR9L1P BLACE CDR2L RP11-88E18.1
CATSPER1 MEIS3 ODAD4 CTC-429C10.7 BTBD7P2 PIMREG PRMT5P1 C1orf105 SLC35B4 OR52R1 SLC9C2 ACNATP PRRX2 SMIM12P1 OR3A1 TRIM77 RP11-726G23.12 TNFRSF12A RPS2P41 ATP5MGP7 LINC02914 MEIG1 RP11-511B23.4 TRIM51 CEND1
FOXM1 SH2D5 ASB4 TUBG1 OR12D3 TNN MTND5P30 RP11-69L16.6 FJX1 FZD2 ZNF705G SLC66A2P1 ERCC2 MYOG PRY2 DUX4L37 NENFP2 RBP1 AC092421.1 ETV5 CNN2P8 POM121C DEFB107A ESPL1 WDR54

Transcription factor: VAX2 (ventral anterior homeobox 2)
